Organism: Homo sapiens
Source: CellMarker 2.0
Tissue: Ovary
Condition: High-grade serous ovarian cancer

Marker genes (2):
- KIT (KIT proto-oncogene, receptor tyrosine kinase): reported as CD117; experiment (PMID 34527431)
- TPSAB1 (tryptase alpha/beta 1): experiment (PMID 34527431)

Cell type: Mast cell, Ovary, High-grade serous ovarian cancer
Cell Ontology: CL:0000097
Papers: Stromal infiltrating mast cells identify immunoevasive subtype high-grade serous ovarian cancer with poor prognosis and inferior immunotherapeutic response. Oncoimmunology 2021 (PMID 34527431)
